# PIP(20:3(8Z,11Z,14Z)/16:0)

Organism: Homo sapiens
Source: Harmonizome dataset HMDB Metabolites of Enzymes
Set type: metabolite
Association: protein-metabolite associations by manual literature curation
Measurement: association by literature curation

Genes (80):
PIGV PLTP PIGW PIGU PLSCR3 PREX1 PIGY PIGC PIGO PLCE1 PLCB2 PLCXD1 PIGZ INPP5D PLSCR5 PLCB4 ATP11C PITPNA PLEKHA8 PIP4P2 PLCZ1 ASAP1 ATP8B2 PLCG1 PIGT
PIGM PITPNM3 TPTE2 PIGN PITPNC1 PIGG PLCB1 PIGB PLCB3 ATP8A2 PIK3CA PIGA PIGL ATP11B ATP8B4 PIK3CB PIGF PLCXD3 PIK3C3 PTEN ATP8B1 PLCG2 PLCXD2 PIK3CG ATP11A
ATP10A ATP10B PIGQ PITPNM1 PIGX PISD PIK3CD ACAP1 PLSCR4 ATP10D PLCH2 ATP8B3 PIGS CAVIN2 INPPL1 PITPNB PLCD1 PIGH ATP8A1 PTDSS1 PITPNM2 PLCD3 PLSCR2 PLCH1 ATP9A
PLA1A PIP4P1 PTDSS2 PLSCR1 PLCD4

Link: http://www.hmdb.ca/metabolites/HMDB10010
